Organism: Xenopus laevis
Source: Alliance of Genome Resources disease annotations
Evidence codes: IEA electronic annotation

Associated genes (1):
- mhc1-uaa.L (major histocompatibility complex, class I, UA alpha chain L homeolog): implicated via orthology, IEA based on HLA-A (Hsa)

Further genes annotated to more specific terms (24):
crh.L, crh.S, crp.2.L, crp.2.S, crp.4.L, crp.L, dll1.L, dll1.S, ifng.L, ifng.S, il18.L, il18.S, il21r.L, il21r.S, jag1.L, jag1.S, mbl2.L, mfge8.L, mfge8.S, mmp2.S, mmp9.2.L, mmp9.2.S, mmp9.S, ptpn22.L

Disease: central nervous system vasculitis
A vasculitis that is characterized by inflammation of blood vessel walls in the brain or spine.
Identifier: DOID:525
Synonyms: central nervous system angiitis; cerebral angiitis; cerebral vasculitis; CNS Vasculitis; granulomatous arteritis; postzoster arteritis
Parent terms: is a autoimmune disease of the nervous system; is a cerebrovascular disease; is a vasculitis
Child terms with annotated genes: temporal arteritis (24)
